Organism: Homo sapiens
Source: Enrichr library Rare Diseases AutoRIF ARCHS4 Predictions
Set type: genes associated with a disease
Resource: https://amp.pharm.mssm.edu/geneshot/

Genes (200):
BLTP2, MARVELD1, CAPN2, EIF4G1, RAB11FIP5, ESYT1, LIMA1, NIBAN2, SERPINH1, CDC42BPB, MRGPRF, MYOF, TBC1D2, MUC21, CD81, NBL1, GBF1, RAB1B, FHOD1, ACTN4, MVP, ACTN1, MSRB3, CD248, CAV1,
NT5E, NHERF2, MUC7, CDC37, CHPF2, TMEM109, RRAS, KIF1C, TMEM43, FLII, CAVIN1, HSPG2, EIF4H, TUBB6, ESRRA, CD1B, IGFBP4, EXT2, GPC1, DRAP1, SNX33, EFEMP2, NFE2L1, CD44, FURIN,
ADAM15, QSOX1, FOXL2, LGALS1, CD151, CLTB, CD1E, RUFY4, DAP, PARP4, LASP1, LRP10, CAPNS1, ELK3, CCND1, ETS2, SORBS3, SERPINB6, EGFL7, KRT78, LAMC1, EXT1, PARVA, CRTAP, ANXA6,
SLC27A3, CLPTM1, MMP12, FLNA, LMNA, ARL6IP4, ABCC1, EHD2, PLAU, TRAM1, MAPKAP1, PPL, SPRR3, COL12A1, TMBIM1, C1orf116, CNOT12, MOGS, PLIN3, FAM120A, OGDH, ITGB5, ITGB1, CALR, AP2M1,
GALNT2, CRNN, TAX1BP3, OSMR, GADL1, PALM2AKAP2, PDIA3, GIPC1, CCL17, INHBB, SZRD1, ITGA3, JCAD, FZD6, ANXA11, RRBP1, RPS6KA4, ST3GAL4, NDST1, LIPA, MAF1, CLEC10A, SLC12A4, TAGLN2, PLCB3,
MYO1C, CREB3L1, GAS6, RHOC, ESPNL, SMTN, TPM4, FKBP1A, TNFRSF1A, HTRA1, IGFBP6, MACROH2A1, CORO1B, MGAT1, SEC61A1, PTTG1IP, RNH1, CPT1A, MGAT4B, P4HB, BDKRB2, GANAB, LIMS2, SDC1, ZDHHC5,
GSN, PIEZO1, CTNNA1, HDLBP, ZC3H7B, NUCB1, TPM3, CRIM1, CAPN1, EPAS1, SDF4, TMED9, NPR1, CCDC85B, MAPKAPK3, ECM1, SYDE1, PERP, MYO18A, PXDN, FLNB, SPINK5, TGFBR2, KLK13, PDLIM4,
CAPZB, DAG1, PLXNB2, LMO7, JUP, CYB5R3, CNFN, WDR1, SLC38A10, TRAM2, RBMS2, MYL9, SHC1, SLC39A13, SERINC2, MYH9, INF2, PNPLA6, CAVIN3, ESYT2, SURF4, ACADVL, SH3PXD2A, TLN1, TSPO

Gene set: Diffuse neonatal hemangiomatosis
